GO term: inner dynein arm assembly
Species: Rattus norvegicus
Database: Gene Ontology annotations
Description: The aggregation, arrangement and bonding together of a set of components to form an axonemal dynein inner arm, an inner arm structure present on the outer doublet microtubules of ciliary and flagellar axonemes.
Identifier: GO:0036159
Synonyms: IDA assembly
Parent terms: is a axonemal dynein complex assembly
Aspect: biological process
Evidence codes: IBA biological aspect of ancestor; IEA electronic annotation; ISO sequence orthology; ISS sequence or structural similarity

Genes annotated directly (10):
- Ccdc39 (coiled-coil domain 39 molecular ruler complex subunit): acts upstream of or within, ISO | involved in, IEA; IBA
- Dnaaf19 (dynein axonemal assembly factor 19): involved in, IBA; IEA; ISO
- Dnaaf4 (dynein axonemal assembly factor 4): involved in, ISS; IBA; ISO
- Dnah12 (dynein, axonemal, heavy chain 12): involved in, IBA
- Dnah2 (dynein, axonemal, heavy chain 2): involved in, IEA; ISO
- Dnah3 (dynein, axonemal, heavy chain 3): involved in, IEA; ISO
- Dnah7 (dynein, axonemal, heavy chain 7): acts upstream of or within, ISO | involved in, IBA; IEA
- Dnai3 (dynein axonemal intermediate chain 3): involved in, IBA
- Dnhd1 (dynein heavy chain domain 1): involved in, IBA
- Zmynd10 (zinc finger, MYND-type containing 10): acts upstream of or within, ISO | involved in, ISS; IBA; IEA; ISO

Genes annotated directly: acts upstream of or within, ISO (4):
Ccdc40 Dnaaf2 Dnah1 Tekt2

Genes annotated directly: involved in, ISO (4):
Dnaaf1 Dnaaf11 Dnaaf5 Dnaaf6
